GO term: IMP biosynthetic process
Species: Escherichia coli K-12
Database: Gene Ontology annotations
Description: The chemical reactions and pathways resulting in the formation of IMP, inosine monophosphate.
Identifier: GO:0006188
Synonyms: IMP anabolism; IMP biosynthesis; IMP formation; IMP synthesis
Parent terms: is a purine ribonucleotide biosynthetic process; is a purine ribonucleoside monophosphate biosynthetic process; is a IMP metabolic process
Child terms with annotated genes: 'de novo' IMP biosynthetic process (12); IMP salvage (4)
Aspect: biological process
Evidence codes: IEA electronic annotation

Genes annotated directly (2):
- hpt (hypoxanthine phosphoribosyltransferase): involved in, IEA
- purB (adenylosuccinate lyase): involved in, IEA

Further genes annotated to more specific terms (14):
- gpt (xanthine-guanine phsophoribosyltransferase)
- gsk (inosine/guanosine kinase)
- guaC (GMP reductase)
- purC (phosphoribosylaminoimidazole-succinocarboxamide synthase)
- purD (phosphoribosylamine--glycine ligase)
- purE (N(5)-carboxyaminoimidazole ribonucleotide mutase)
- purF (amidophosphoribosyltransferase)
- purH (bifunctional AICAR transformylase/IMP cyclohydrolase)
- purK (5-(carboxyamino)imidazole ribonucleotide synthase)
- purL (phosphoribosylformylglycinamide synthetase)
- purM (phosphoribosylformylglycinamide cyclo-ligase)
- purN (phosphoribosylglycinamide formyltransferase 1)
- purT (phosphoribosylglycinamide formyltransferase 2)
- purU (formyltetrahydrofolate deformylase)
